TORC1 complex assembly
Xenopus laevis, Gene Ontology annotations

The aggregation, arrangement and bonding together of a set of components to form a TORC1 complex.

Identifier: GO:1905669
Synonyms: nutrient sensitive complex assembly; nutrient sensitive complex formation; rapamycin and nutrient-sensitive TOR complex assembly; rapamycin and nutrient-sensitive TOR complex formation; TOR complex 1 assembly; TOR complex 1 formation
Parent terms: is a protein-containing complex assembly
Aspect: biological process
Evidence codes: IEA electronic annotation

Genes annotated directly (1):
- traf2.L (TNF receptor associated factor 2 L homeolog): acts upstream of or within, IEA
